TG(24:1(15Z)/18:2(9Z,12Z)/22:4(7Z,10Z,13Z,16Z))
Homo sapiens, Harmonizome dataset HMDB Metabolites of Enzymes

Link: http://www.hmdb.ca/metabolites/HMDB52164
Set type: metabolite
Association: protein-metabolite associations by manual literature curation
Measurement: association by literature curation

Genes (34):
- CPT2 (carnitine palmitoyltransferase 2)
- LIPC (lipase C, hepatic type)
- PNLIP (pancreatic lipase)
- CES1 (carboxylesterase 1)
- PNLIPRP2 (pancreatic lipase related protein 2 (gene/pseudogene))
- CPT1B (carnitine palmitoyltransferase 1B)
- CD36 (CD36 molecule (CD36 blood group))
- LIPA (lipase A, lysosomal acid type)
- PLB1 (phospholipase B1)
- MOGAT1 (monoacylglycerol O-acyltransferase 1)
- PNPLA4 (patatin like domain 4, phospholipase and triacylglycerol lipase)
- DGAT1 (diacylglycerol O-acyltransferase 1)
- APOC3 (apolipoprotein C3)
- CEL (carboxyl ester lipase)
- MTTP (microsomal triglyceride transfer protein)
- LIPG (lipase G, endothelial type)
- APOE (apolipoprotein E)
- APOA4 (apolipoprotein A4)
- LIPE (lipase E, hormone sensitive type)
- CPT1A (carnitine palmitoyltransferase 1A)
- DGAT2 (diacylglycerol O-acyltransferase 2)
- P4HB (prolyl 4-hydroxylase subunit beta)
- MOGAT3 (monoacylglycerol O-acyltransferase 3)
- APOB (apolipoprotein B)
- PNLIPRP1 (pancreatic lipase related protein 1)
- MGLL (monoglyceride lipase)
- SLC27A1 (solute carrier family 27 member 1)
- APOA5 (apolipoprotein A5)
- LIPF (lipase F, gastric type)
- PNPLA3 (patatin like domain 3, 1-acylglycerol-3-phosphate O-acyltransferase)
- CETP (cholesteryl ester transfer protein)
- MOGAT2 (monoacylglycerol O-acyltransferase 2)
- LPL (lipoprotein lipase)
- APOA1 (apolipoprotein A1)
